phosphatidylinositol 3-kinase regulator activity (GO:0035014)
Rattus norvegicus, miEAA, GO Annotations indirect mature

microRNAs (3):
rno-miR-135a-5p, rno-miR-146a-5p, rno-miR-146b-5p
